Disease: Abnormality of the ureter
Species: Homo sapiens
Database: DisGeNET, all sources
UMLS: C1840382
Class: Finding

Score 0.1 to 0.3 (19):
FLII HSPG2 IGF2 KRAS LFNG NECTIN1 STK11 UMPS DEAF1 DLL3 RAI1 IQSEC2 SPECC1L SETBP1 MKS1 HES7 RIPPLY2 MESP2 H19
